C-MYC pathway
Homo sapiens, Harmonizome dataset PID Pathways

Link: http://public.ndexbio.org/#/network/e3162de9-618e-11e5-8ac5-06603eb7f303
Set type: pathway
Association: protein-pathway associations from curated pathways
Measurement: association by literature curation

Genes (22):
ACTL6A RUVBL2 SUPT7L MYC GSK3B PPP2CA KAT2A TAF12 KAT5 MAX PAK2 TAF9 TRRAP PPP2R5A ZBTB17 SUPT3H SKP2 PIN1 TAF10 HBP1 AXIN1 RUVBL1
